# glucan catabolic process (GO:0009251)

Organism: Caenorhabditis elegans
Source: WormEnrichr library GO Biological Process AutoRIF Predicted zscore
Set type: genes predicted for the term from their co-expression with genes already linked to it

Genes (200):
tep-1, abt-2, haf-7, F46G10.2, drh-2, mdt-15, adt-2, F55H12.3, mfsc-1, vab-19, tpa-1, C33D9.3, rskn-2, daf-7, B0303.11, nkb-3, srap-1, ncr-1, pes-7, frm-7, nlg-1, plx-1, pezo-1, eat-17, tmc-1,
gon-1, akap-1, clp-1, pgp-10, epg-5, pde-4, fln-2, mop-25.1, gon-2, hlh-11, gap-1, ketn-1, ncx-2, hgap-2, mpz-1, F45D3.2, pld-1, ZK121.2, sma-9, nhr-14, egl-19, tax-6, pry-1, cdh-1, daf-5,
rbc-1, tps-1, rig-6, dnbp-1, ist-1, xbx-5, acy-3, prk-1, tps-2, cest-26, lin-59, klf-1, Y47G6A.5, nhr-27, lev-10, mgl-2, ace-2, vab-10, ZK470.2, gob-1, F32B5.7, C34F6.10, plc-1, ceh-18, ptr-13,
ifo-1, nhr-88, nlp-14, tom-1, egl-4, camt-1, fbxl-1, F13D2.1, T12D8.9, nkb-1, kcc-2, pod-2, ptr-8, unk-1, eat-6, acs-17, Y71G10AR.4, adm-2, egl-10, catp-1, tbc-14, mlk-1, clp-4, mrp-1, dapk-1,
T01E8.1, nep-11, F32B5.6, sma-4, tyr-6, daf-8, ubc-8, unc-49, B0546.3, klp-4, nep-2, unc-13, catp-7, zoo-1, gfrl-1, snf-3, pgp-11, swt-1, pmp-4, msi-1, unc-68, let-756, gei-1, wdfy-3, vhp-1,
mnk-1, ampd-1, mca-3, itx-1, F47G3.1, mbl-1, mig-38, azin-1, bar-1, gem-1, smp-2, nhr-5, eef-1A.2, pad-1, Y105C5A.15, lrp-1, Y70G10A.3, maph-1.1, sel-2, myrf-1, F21D12.3, F28C1.3, abts-3, C44H9.5, crim-1,
lin-14, prk-2, glt-4, rpm-1, lfi-1, mrp-2, F41C3.2, madf-9, fshr-1, lgc-50, del-9, unc-73, math-26, cst-2, saeg-1, ppk-3, ipla-2, kcc-1, hif-1, K02F3.2, itr-1, olrn-1, nhr-45, sma-10, tub-2,
unc-53, ZC190.4, fozi-1, C45G7.13, unc-82, hir-1, pde-6, mef-2, ndnf-1, nhx-4, C24A8.6, dlk-1, R11F4.1, wdr-62, hda-4, aakg-1, cebp-1, T23F2.2, kin-1, cpna-1, bli-3, egl-44, par-1, Y102A11A.3, egl-8
